M.vrpaa
Caenorhabditis elegans, Alliance of Genome Resources curated wild-type expression

post-embryonic cell of pedigree M.vrpaa

Identifier: WBbt:0007197
Parent terms: is a post-embryonic cell

Genes expressed here (2):
- lin-12 (lin-12/Notch intracellular domain): (Nematoda Life Stage, in situ reporter) PMID:8647389
- sem-2 (Transcription factor sem-2): (Nematoda Life Stage, in situ reporter) PMID:21307099
